negative regulation of calcium ion export across plasma membrane
Gallus gallus, Gene Ontology annotations

Any process that stops, prevents or reduces the frequency, rate or extent of calcium ion export across the plasma membrane.

Identifier: GO:1905913
Synonyms: down regulation of calcium ion efflux from cell; down regulation of calcium ion export from cell; down-regulation of calcium ion efflux from cell; down-regulation of calcium ion export from cell; downregulation of calcium ion efflux from cell; downregulation of calcium ion export from cell
Parent terms: is a negative regulation of calcium ion transmembrane transport; is a regulation of calcium ion export across plasma membrane
Regulates: negatively regulates calcium ion export across plasma membrane
Aspect: biological process
Evidence codes: IEA electronic annotation

Genes annotated directly (2):
- CALM1 (calmodulin 1): involved in, IEA
- YWHAE (tyrosine 3-monooxygenase/tryptophan 5-monooxygenase activation protein epsilon): involved in, IEA
